Organism: Homo sapiens
Source: Human Phenotype Ontology gene annotations

Genes with this phenotype in their diseases (1):
- PCYT1A (phosphate cytidylyltransferase 1A, choline): Spondylometaphyseal dysplasia-cone-rod dystrophy syndrome (ORPHA:85167, frequent)

Phenotype: Femoral spur
A bony projection (spur, osteophyte) originating from the femur, often in the medial femoral neck.
Identifier: HP:0031171
Synonyms: Spurring of femur
Parent terms: is a Abnormal femur morphology
